# Short stature due to growth hormone qualitative anomaly

Organism: Homo sapiens
Source: Orphanet rare diseases and associated genes

Short stature due to growth hormone qualitative anomaly is characterised by growth retardation and short stature (despite the presence of normal or slightly elevated levels of immunoreactive growth hormone, GH), low concentrations of insulin-like growth factor-I (IGF-I) and a significant increase in growth rate following recombinant GH therapy. Prevalence is unknown but only a few cases have been reported in the literature. The syndrome is caused by various mutations in the GH1 gene (17q22-q24) that result in structural GH anomalies and a biologically inactive molecule. Transmission is autosomal recessive.

Associated genes (1):
- GH1 (growth hormone 1): disease-causing germline mutation(s), PMID:8552145 PMID:9276733 PMID:15713716

Identifier: ORPHA:629
Parent terms: is a Non-acquired isolated growth hormone deficiency
